Transcription factor: ZNF446 (zinc finger protein 446)
Species: Homo sapiens
Database: ChEA3 tissue library, upper GI
Content: genes co-expressed with the factor in samples of this tissue

Co-expressed genes (300):
RP3-348I23.3, RP13-177J6.3, ANP32CP, HBS1L, KRT8P37, RPS20P1, DDX3P1, LSM3P4, ADAM3B, RP11-82O19.2, KRT8P45, RP11-561B11.1, RPL6P30, MCIDAS, PROP1, PPIAP14, RP11-173A6.2, GABRR1, RP11-333A23.1, CIMIP6, AC007365.4, RPL39P38, SGCG, OLIG1, CD7,
RPS17P5, EFL1P1, CTD-2311A18.1, ZFP14, AC010091.1, RP11-215P8.1, ZBTB42, ACSM1, RP11-886H22.1, S100A11, AC069513.1, RPL30P2, LYG1, RAD51B, TSACC, RERGL, SUB1P4, FFAR3, ZNF560, CPN1, RNF214, DND1P1, AC104843.3, RP11-611L7.2, KERA,
STOML3, PUSL1, LRRC26, BTBD8, CCDC154, AL365181.1, CCNO, CAMSAP3, ADAMTS20, RNF111, OR4N3P, PNKDP1, LRRIQ3, PROX2, IDUA, RPL36AP29, PDLIM4, APOL5, RBM42, ZNF282, HNRNPA1P41, GRIA3, LLNLF-173C4.2, NLRC4, PCOLCE2,
VTN, TIMM23, STXBP5L, WDR38, HMGB1P31, TTC1, REM2, ZNF396, KLHL32, DNAAF19, SLC26A11, SCO2, PCP4L1, ACVR1B, UCP2, NRIP2, LRRC8C, DUSP23, NMNAT3, PRR7, AMIGO1, USP9YP21, AGTRAP, RHBDD3, NEMP2,
SUPT3H, TLE6, AC109829.1, DNAJB1P1, RP11-159F24.2, DSCAML1, RP11-555K12.2, PIERCE1, STN1, RPL35AP3, UBAC1, POLR3B, RPS15AP6, CCDC192, ANKRD34B, SV2B, TEKT4, BCKDHA, ZNF266, SGCZ, TMEM102, TMPRSS13, ETHE1, RDH8, FAM174C,
C2CD2, RP11-458I7.1, CFC1, BRSK1, STX19, VAT1, ZNF699, RPL23AP37, OGFOD2, CD19, PNPLA4, CHRNA5, RP3-384D21.2, CEMP1, SNX17, GAL3ST3, HYAL4, CTAGE8, FH, H1-12P, TMEM178B, RPL29P11, RRP36, ATP5MF, FAM89B,
PSD, TGIF1, COMTD1, ST6GALNAC2, CKS1BP7, HTR1F, PET117, LSMEM2, PEX5, RP11-480I12.2, IRF7, CBR4, ASPNAT, PPID, CALY, POLR3K, HINT2, ANO3, ZNF692, CHCHD2P6, APRT, OLFM2, CTC-512J14.5, GDAP1, GAPDHP66,
NIF3L1, CLPTM1, GPR26, NATD1, FBXL16, DNASE2, RP11-226L15.1, TPO, TERF1P4, UBE2Q2P16, FAM241B, POC1A, WDR59, TSTD1, PRKRA, UBXN4, IFI27L2, RP11-15K19.2, GHRL, AC005014.5, DNAAF3, RHBDF2, PROX1, ZBTB4, FUCA2,
MTCO1P2, HACL2, EP400, ADPRS, ART3, DKK2, ASXL3, PHF21B, SREK1IP1, HEMK1, TBCB, SUPT4H1, RP11-709A23.2, RNF40, PHF20, LHX2, NDUFA7, NXN, ATOH8, KCNIP4, MRPL18, RAD18, IMP3, DPY30, PAN2,
FGF14, DDT, AOX2P, ABTB1, ZNF625, MRPL19, ANKRD37, C1QTNF1, PDSS2, MMRN1, RIPPLY2, CEACAM8, WDR88, RPL13P12, FNDC10, RP11-568J23.1, PMCHL2, IL17D, MAP3K19, CHMP6, RP11-512G4.1, TECRP1, PSG11, EXOSC5, UQCRFS1P2,
RASL10A, SUCLG1, DDX43P2, SCAMP5, PCMTD1P7, THEMIS2, PDCL3, AC145212.2, RPSAP66, CMAHP, DMRTC1, SAXO5, STYX, IST1, EEF1DP7, PTCHD3P2, COMMD10, OR52A1, RPL18AP8, AC017081.2, CA11, GSTT2, SLC25A38, OR4F13P, DHRS13,
HCN3, HNRNPA1P23, NAALADL1, RP11-231N9.1, NSFL1C, MRPL54, ANAPC10, RPL21P32, GRIN3A, OXSM, LRATD1, MMACHC, LTB4R2, KLF8, MIF, ZNF565, RP11-131J4.12, GRPEL1, CADM1, RABAC1, TRIM61, COLQ, PTPRG, PMS2P2, SGCB
